EFCAB14
Homo sapiens, miEAA, miRTarBase mature

microRNAs (70):
- hsa-let-7b-5p
- hsa-miR-106a-5p
- hsa-miR-106b-5p
- hsa-miR-124-3p
- hsa-miR-1297
- hsa-miR-1301-3p
- hsa-miR-130b-3p
- hsa-miR-142-5p
- hsa-miR-149-5p
- hsa-miR-17-5p
- hsa-miR-181a-5p
- hsa-miR-181b-5p
- hsa-miR-181c-5p
- hsa-miR-181d-5p
- hsa-miR-18a-5p
- hsa-miR-18b-5p
- hsa-miR-20a-5p
- hsa-miR-20b-5p
- hsa-miR-26a-5p
- hsa-miR-26b-5p
- hsa-miR-3127-3p
- hsa-miR-3163
- hsa-miR-32-3p
- hsa-miR-340-5p
- hsa-miR-3609
- hsa-miR-3674
- hsa-miR-3679-3p
- hsa-miR-3714
- hsa-miR-374b-5p
- hsa-miR-3910
- hsa-miR-3944-5p
- hsa-miR-3973
- hsa-miR-4424
- hsa-miR-4446-5p
- hsa-miR-4465
- hsa-miR-4477b
- hsa-miR-4660
- hsa-miR-4686
- hsa-miR-4703-3p
- hsa-miR-4711-3p
- hsa-miR-4735-3p
- hsa-miR-4735-5p
- hsa-miR-4796-3p
- hsa-miR-498-5p
- hsa-miR-5001-3p
- hsa-miR-5047
- hsa-miR-506-3p
- hsa-miR-519a-3p
- hsa-miR-519b-3p
- hsa-miR-519c-3p
- hsa-miR-519d-3p
- hsa-miR-520g-3p
- hsa-miR-520h
- hsa-miR-526b-3p
- hsa-miR-548ah-5p
- hsa-miR-548az-5p
- hsa-miR-548l
- hsa-miR-548n
- hsa-miR-548t-5p
- hsa-miR-5590-3p
- hsa-miR-590-3p
- hsa-miR-615-3p
- hsa-miR-6507-5p
- hsa-miR-6740-3p
- hsa-miR-6756-3p
- hsa-miR-676-5p
- hsa-miR-6826-3p
- hsa-miR-7856-5p
- hsa-miR-9-5p
- hsa-miR-93-5p
